Disease: leukostasis
Species: Danio rerio
Database: Alliance of Genome Resources disease annotations
Description: Abnormal intravascular leukocyte aggregation and clumping often seen in leukemia patients. The brain and lungs are the two most commonly affected organs. This acute syndrome requires aggressive cytoreductive modalities including chemotherapy and/or leukophoresis. It is differentiated from LEUKEMIC INFILTRATION which is a neoplastic process where leukemic cells invade organs.
Identifier: DOID:12986
Synonyms: Leukostases; Leukostasis Syndrome; Leukostasis Syndromes
Parent terms: is a leukocyte disease
Evidence codes: IEA electronic annotation

Associated genes (1):
- serpinf1 (serpin peptidase inhibitor, clade F (alpha-2 antiplasmin, pigment epithelium derived factor), member 1): implicated via orthology, IEA based on SERPINF1 (Hsa)
